negative regulation of bicellular tight junction assembly
Sus scrofa, Gene Ontology annotations

Any process that stops, prevents or reduces the frequency, rate or extent of tight junction assembly.

Identifier: GO:1903347
Synonyms: down regulation of tight junction assembly; down regulation of tight junction formation; down-regulation of tight junction assembly; down-regulation of tight junction formation; downregulation of tight junction assembly; downregulation of tight junction formation
Parent terms: is a negative regulation of cell junction assembly; is a regulation of bicellular tight junction assembly
Regulates: negatively regulates bicellular tight junction assembly
Aspect: biological process
Evidence codes: IEA electronic annotation

Genes annotated directly (1):
- TNF (tumor necrosis factor): involved in, IEA
